microRNA set: ZNF644
Species: Homo sapiens
Database: miEAA, miRTarBase mature

microRNAs (60):
hsa-miR-4716-5p, hsa-miR-181b-3p, hsa-miR-647, hsa-let-7i-5p, hsa-miR-7-2-3p, hsa-miR-4735-5p, hsa-miR-4420, hsa-miR-4667-3p, hsa-miR-7-1-3p, hsa-miR-4477a, hsa-miR-6868-5p, hsa-let-7f-5p, hsa-miR-155-5p, hsa-miR-4709-5p, hsa-let-7a-5p, hsa-miR-4500, hsa-miR-513a-3p, hsa-let-7c-5p, hsa-miR-18b-3p, hsa-miR-98-5p, hsa-miR-365a-3p, hsa-miR-34c-5p, hsa-let-7e-5p, hsa-miR-889-5p, hsa-let-7b-5p,
hsa-miR-1470, hsa-let-7g-5p, hsa-miR-8081, hsa-miR-653-3p, hsa-miR-4762-5p, hsa-miR-16-5p, hsa-miR-181b-2-3p, hsa-miR-7113-3p, hsa-miR-449b-5p, hsa-miR-6867-3p, hsa-miR-19a-3p, hsa-miR-34a-5p, hsa-miR-3157-3p, hsa-miR-4458, hsa-miR-4436b-5p, hsa-miR-6869-5p, hsa-let-7d-5p, hsa-miR-513c-3p, hsa-miR-3606-3p, hsa-miR-548au-3p, hsa-miR-3924, hsa-miR-1294, hsa-miR-6762-3p, hsa-miR-4469, hsa-miR-5197-5p,
hsa-miR-365b-3p, hsa-miR-3145-3p, hsa-miR-7151-5p, hsa-miR-604, hsa-miR-202-3p, hsa-miR-5684, hsa-miR-4685-3p, hsa-miR-19b-3p, hsa-miR-449a, hsa-miR-4287
